Disease: distal myopathy with anterior tibial onset
Species: Xenopus tropicalis
Database: Alliance of Genome Resources disease annotations
Description: A distal myopathy that is characterized by onset at 14-28 years of age starting first in the anterior tibial muscles and involving both upper and lower proximal muscles that has material basis in homozygous mutation in the gene encoding dysferlin (DYSF) on chromosome 2p13.
Identifier: DOID:0111187
Synonyms: distal muscular dystrophy with anterior tibial onset; DMAT
Parent terms: is a autosomal recessive disease; is a distal myopathy
Evidence codes: IEA electronic annotation

Associated genes (1):
- dysfl (dysferlin like): implicated via orthology, IEA based on DYSF (Hsa)
